# acetyl-CoA C-myristoyltransferase activity

Organism: Canis lupus familiaris
Source: Gene Ontology annotations
Aspect: molecular function
Evidence codes: IEA electronic annotation

Catalysis of the reaction: myristoyl-CoA + acetyl-CoA = 3-oxopalmitoyl-CoA + CoA.

Genes annotated directly (2):
- ACAA1 (acetyl-CoA acyltransferase 1): enables, IEA
- SCP2 (sterol carrier protein 2): enables, IEA

Identifier: GO:0050633
Parent terms: is a myristoyltransferase activity
